Organism: Homo sapiens
Source: Human Phenotype Ontology gene annotations

Genes with this phenotype in their diseases (8):
- MCPH1 (microcephalin 1): microcephaly 1, primary, autosomal recessive (OMIM:251200)
- CDK13 (cyclin dependent kinase 13): congenital heart defects, dysmorphic facial features, and intellectual developmental disorder (OMIM:617360, occasional)
- ZNF335 (zinc finger protein 335): Microcephalic primordial dwarfism due to ZNF335 deficiency (ORPHA:329228, very frequent)
- ASPM (assembly factor for spindle microtubules): microcephaly 5, primary, autosomal recessive (OMIM:608716)
- TCF4 (transcription factor 4): Pitt-Hopkins syndrome (ORPHA:2896, frequent)
- CDK5RAP2 (CDK5 regulatory subunit associated protein 2): microcephaly 3, primary, autosomal recessive (OMIM:604804)
- KIF14 (kinesin family member 14): microcephaly 20, primary, autosomal recessive (OMIM:617914)
- CPAP (centrosome assembly and centriole elongation protein): microcephaly 6, primary, autosomal recessive (OMIM:608393)

Phenotype: Small cerebral cortex
Reduced size of the cerebral cortex.
Identifier: HP:0002472
Synonyms: Decreased volume of cerebral cortex
Parent terms: is a Abnormal cerebral cortex morphology
